# immunodeficiency 40

Organism: Mus musculus
Source: Alliance of Genome Resources disease annotations
Evidence codes: IEA electronic annotation

A combined T cell and B cell immunodeficiency characterized by reduced T-cell number and function, with variable defects in B-cell and NK-cell function resulting in onset in early childhood of invasive bacterial and viral infections that has material basis in homozygous or compound heterozygous mutation in the DOCK2 gene on chromosome 5q35.1.

Associated genes (1):
- Dock2 (dedicator of cyto-kinesis 2): implicated via orthology, IEA based on DOCK2 (Hsa)

Identifier: DOID:0111951
Synonyms: DOCK2 deficiency; IMD40
Parent terms: is a autosomal recessive disease; is a combined T cell and B cell immunodeficiency
